# GO0032731 positive regulation of interleukin 1 beta production

Organism: Mus musculus
Source: miEAA, miRWalk GO mature

microRNAs (8):
- mmu-miR-136-5p
- mmu-miR-140-5p
- mmu-miR-23b-3p
- mmu-miR-24-3p
- mmu-miR-27b-3p
- mmu-miR-324-3p
- mmu-miR-375-3p
- mmu-miR-7b-5p
